# cellular response to heat

Organism: Mus musculus
Source: Gene Ontology annotations
Aspect: biological process
Evidence codes: IBA biological aspect of ancestor; IDA direct assay; IEA electronic annotation; IMP mutant phenotype; ISO sequence orthology; ISS sequence or structural similarity

Any process that results in a change in state or activity of a cell (in terms of movement, secretion, enzyme production, gene expression, etc.) as a result of a heat stimulus, a temperature stimulus above the optimal temperature for that organism.

Genes annotated directly (36):
- Ano1 (anoctamin 1, calcium activated chloride channel): involved in, IDA (causally upstream of intracellularly calcium-gated chloride channel activity; occurs in sensory neuron of dorsal root ganglion) PMID:22634729
- Arpp21 (cyclic AMP-regulated phosphoprotein, 21): acts upstream of or within, IDA (occurs in lens) PMID:18755693
- Atxn3 (ataxin 3): acts upstream of or within, IMP (occurs in fibroblast) PMID:19843543
- Cetn1 (centrin 1): acts upstream of or within, IDA PMID:18755693
- Clpb (ClpB caseinolytic peptidase B): involved in, IBA; ISO
- Daxx (Fas death domain-associated protein): involved in, ISS; ISO
- Dhx9 (DExH-box helicase 9): acts upstream of or within, IDA (occurs in lens) PMID:18755693
- Dnaja2 (DnaJ heat shock protein family (Hsp40) member A2): involved in, IBA
- Dnaja4 (DnaJ heat shock protein family (Hsp40) member A4): involved in, IBA
- Dnajb1 (DnaJ heat shock protein family (Hsp40) member B1): involved in, IEA; ISO
- Eif2s1 (eukaryotic translation initiation factor 2, subunit 1 alpha): involved in, ISO; IEA
- Hmox1 (heme oxygenase 1): involved in, IEA; ISO
- Hsf1 (heat shock factor 1): involved in, ISS; ISO; IEA
- Hsf3 (heat shock transcription factor 3): acts upstream of or within, IDA (occurs in fibroblast) PMID:19864465 | involved in, IDA PMID:19864465
- Hsp90aa1 (heat shock protein 90, alpha (cytosolic), class A member 1): involved in, IMP PMID:27496612; IBA; IEA
- Hsp90ab1 (heat shock protein 90 alpha (cytosolic), class B member 1): involved in, IMP PMID:27496612; IBA; IEA
- Hspa8 (heat shock protein family A (Hsp70) member 8): involved in, IEA
- Hspd1 (heat shock protein 1 (chaperonin)): involved in, IEA
- Htra2 (HtrA serine peptidase 2): involved in, IEA; ISO
- Myof (myoferlin): acts upstream of or within, IDA (occurs in lens) PMID:18755693
- Nf1 (neurofibromin 1): acts upstream of or within, IDA PMID:20661302
- Pmp22 (peripheral myelin protein 22): acts upstream of or within, IMP PMID:23847051
- Rasa3 (RAS p21 protein activator 3): acts upstream of or within, ISO PMID:20661302
- Scara5 (scavenger receptor class A, member 5): acts upstream of or within, IDA (occurs in lens) PMID:18755693
- Slc52a3 (solute carrier protein family 52, member 3): acts upstream of or within, IDA PMID:18755693
- St8sia1 (ST8 alpha-N-acetyl-neuraminide alpha-2,8-sialyltransferase 1): acts upstream of or within, IDA (occurs in lens) PMID:18755693
- Stac (src homology three (SH3) and cysteine rich domain): acts upstream of or within, IDA (occurs in lens) PMID:18755693
- Stub1 (STIP1 homology and U-Box containing protein 1): involved in, ISO; IEA
- Sumo1 (small ubiquitin-like modifier 1): involved in, ISS; ISO
- Tfec (transcription factor EC): acts upstream of or within, IDA (occurs in lens) PMID:18755693
- Tpr (translocated promoter region, nuclear basket protein): involved in, ISS; ISO
- Trpa1 (transient receptor potential cation channel, subfamily A, member 1): involved in, ISO; IEA
- Trpv1 (transient receptor potential cation channel, subfamily V, member 1): involved in, ISS; ISO; IEA
- Trpv4 (transient receptor potential cation channel, subfamily V, member 4): involved in, IMP PMID:18174177
- Xylt1 (xylosyltransferase 1): acts upstream of or within, IDA (occurs in lens) PMID:18755693
- Zfp976 (zinc finger protein 976): acts upstream of or within, IDA PMID:18755693

Genes annotated directly: involved in, ISO (6):
Irak1, Akt1, Hspa1b, Hspa1a, Eef1d, Pdcl3

Genes annotated directly: involved in, ISS; IEA; ISO (12):
Fgf1, Il1a, Bag3, Vcp, Hikeshi, Tcim, Prkaca, Dhx36, Ywhae, Pdcd6, Ier5, Slu7

Further genes annotated to more specific terms (4):
Hsbp1, Hsbp1l1, Nup160, Rbbp7

Identifier: GO:0034605
Synonyms: cellular response to heat stress
Parent terms: is a response to heat; is a cellular response to stress
Child terms with annotated genes: mRNA export from nucleus in response to heat stress (2); cellular heat acclimation (5)
